# PMC2749725__F1

Organism: Homo sapiens
Source: Harmonizome dataset PFOCR Pathway Figure Associations 2024
Set type: pathway
Association: protein-pathway associations extracted from figures in published literature
Measurement: association by literature curation

Coverage of the insulin receptor signaling pathway (Pathway Figure Optical Character Recognition, )

Genes (11):
- BAD (BCL2 associated agonist of cell death)
- CRAT (carnitine O-acetyltransferase)
- CRK (CRK proto-oncogene, adaptor protein)
- EIF4E (eukaryotic translation initiation factor 4E)
- GRB10 (growth factor receptor bound protein 10)
- GRB2 (growth factor receptor bound protein 2)
- MTOR (mechanistic target of rapamycin kinase)
- OCEL1 (occludin/ELL domain containing 1)
- PDK1 (pyruvate dehydrogenase kinase 1)
- PTEN (phosphatase and tensin homolog)
- RS1 (retinoschisin 1)

Study: PMC2749725
Link: https://pfocr.wikipathways.org/figures/PMC2749725__F1.html
